GO term: calcium ion import across plasma membrane
Species: Xenopus tropicalis
Database: Gene Ontology annotations
Description: The directed movement of calcium ions from outside of a cell, across the plasma membrane and into the cytosol.
Identifier: GO:0098703
Synonyms: calcium ion import into cell; calcium ion uptake into cell
Parent terms: is a calcium ion import; is a calcium ion transmembrane import into cytosol; is a inorganic cation import across plasma membrane; is a calcium ion import into cytosol
Aspect: biological process
Evidence codes: IBA biological aspect of ancestor

Genes annotated directly: involved in, IBA (20):
- trpv4l.2 (transient receptor potential cation channel, subfamily V, member 4 like, gene 2)
- cacna1g (calcium channel, voltage-dependent, T type, alpha 1G subunit)
- cacna1i (calcium channel, voltage-dependent, T type, alpha 1I subunit)
- trpv2 (transient receptor potential cation channel, subfamily V, member 2)
- trpv4l (transient receptor potential cation channel, subfamily V, member 4 like, gene 1)
- trpv3 (transient receptor potential cation channel, subfamily V, member 3)
- LOC101734375 (transient receptor potential cation channel subfamily V member 6)
- trpv5 (transient receptor potential cation channel, subfamily V, member 5)
- trpv6 (transient receptor potential cation channel, subfamily V, member 6)
- cat1 (calcium transporter 1)
- nalf1 (NALCN channel auxiliary factor 1)
- trpv1 (transient receptor potential cation channel, subfamily V, member 1)
- LOC116412277 (transient receptor potential cation channel subfamily V member 6-like)
- LOC105947301 (transient receptor potential cation channel subfamily V member 6)
- nalf2 (NALCN channel auxiliary factor 2)
- tmem123 (transmembrane protein 123)
- cacna1h (calcium channel, voltage-dependent, T type, alpha 1H subunit)
- LOC100494817 (transient receptor potential cation channel subfamily V member 4)
- trpv4 (transient receptor potential cation channel, subfamily V, member 4)
- trpv4l.3 (transient receptor potential cation channel, subfamily V, member 4 like, gene 3)
